Ovis aries musimon: curated Gene Ontology annotations
Source: UniProt-GOA
Evidence codes: ISS sequence or structural similarity

cholesterol efflux (biological process, GO:0033344)
- APOE (Apolipoprotein E): involved in, ISS

chylomicron remnant clearance (biological process, GO:0034382)
- APOE: involved in, ISS

high-density lipoprotein particle assembly (biological process, GO:0034380)
- APOE: involved in, ISS

intermediate-density lipoprotein particle clearance (biological process, GO:0071831)
- APOE: involved in, ISS

lipoprotein biosynthetic process (biological process, GO:0042158)
- APOE: involved in, ISS

melanosome organization (biological process, GO:0032438)
- APOE: involved in, ISS

negative regulation of amyloid fibril formation (biological process, GO:1905907)
- APOE: involved in, ISS

positive regulation of amyloid-beta clearance (biological process, GO:1900223)
- APOE: involved in, ISS

triglyceride-rich lipoprotein particle clearance (biological process, GO:0071830)
- APOE: involved in, ISS

very-low-density lipoprotein particle clearance (biological process, GO:0034447)
- APOE: involved in, ISS

copper ion binding (molecular function, GO:0005507)
- PRNP (Major prion protein): enables, ISS

heparan sulfate proteoglycan binding (molecular function, GO:0043395)
- APOE: enables, ISS

heparin binding (molecular function, GO:0008201)
- APOE: enables, ISS

identical protein binding (molecular function, GO:0042802)
- APOE: enables, ISS

low-density lipoprotein particle receptor binding (molecular function, GO:0050750)
- APOE: enables, ISS

Golgi apparatus (cellular component, GO:0005794)
- PRNP: located in, ISS

extracellular exosome (cellular component, GO:0070062)
- APOE: located in, ISS

extracellular matrix (cellular component, GO:0031012)
- APOE: located in, ISS

extracellular region (cellular component, GO:0005576)
- APOE: located in, ISS

extracellular vesicle (cellular component, GO:1903561)
- APOE: located in, ISS

high-density lipoprotein particle (cellular component, GO:0034364)
- APOE: part of, ISS

intermediate-density lipoprotein particle (cellular component, GO:0034363)
- APOE: part of, ISS

low-density lipoprotein particle (cellular component, GO:0034362)
- APOE: part of, ISS

membrane raft (cellular component, GO:0045121)
- PRNP: colocalizes with, ISS

mitochondrial inner membrane (cellular component, GO:0005743)
- MT-CYB (Cytochrome b): located in, ISS

multivesicular body, internal vesicle (cellular component, GO:0097487)
- APOE: located in, ISS

plasma membrane (cellular component, GO:0005886)
- PRNP: located in, ISS

very-low-density lipoprotein particle (cellular component, GO:0034361)
- APOE: part of, ISS
